GO term: 'de novo' CTP biosynthetic process
Species: Danio rerio
Database: Gene Ontology annotations
Description: The chemical reactions and pathways resulting in the formation of cytidine 5'-triphosphate (CTP) from simpler components.
Identifier: GO:0044210
Synonyms: 'de novo' cytidine 5'-triphosphate biosynthetic process
Parent terms: is a CTP biosynthetic process
Aspect: biological process
Evidence codes: IEA electronic annotation

Genes annotated directly (2):
- ctps1a (CTP synthase 1a): involved in, IEA
- ctps1b (CTP synthase 1b): involved in, IEA
